Organism: Homo sapiens
Source: Orphanet rare diseases and associated genes

Associated genes (1):
- KRT2 (keratin 2): disease-causing germline mutation(s), PMID:15949009

Disease: Superficial epidermolytic ichthyosis
Superficial epidermolytic ichthyosis (SEI) is a rare keratinopathic ichthyosis (KI) characterized by the presence of superficial blisters and erosions at birth.
Identifier: ORPHA:455
Parent terms: is a Keratinopathic ichthyosis
